H2L.pp
Caenorhabditis elegans, Alliance of Genome Resources curated wild-type expression

post-embryonic cell of pedigree H2L.pp

Identifier: WBbt:0007154
Parent terms: is a post-embryonic cell

Genes expressed here (1):
- lon-3 (Cuticle collagen lon-3): (Nematoda Life Stage, in situ reporter) PMID:12019225
